Organism: Rattus norvegicus
Source: Gene Ontology annotations
Aspect: biological process
Evidence codes: ISO sequence orthology

Genes annotated directly (2):
- Mir27b (microRNA 27b): involved in, ISO
- Shc1 (SHC adaptor protein 1): involved in, ISO

Further genes annotated to more specific terms (39):
- Acp5 (acid phosphatase 5, tartrate resistant)
- Agt (angiotensinogen)
- Agtr1a (angiotensin II receptor, type 1a)
- Akt1 (AKT serine/threonine kinase 1)
- App (amyloid beta precursor protein)
- Atox1 (antioxidant 1 copper chaperone)
- Atp7a (ATPase copper transporting alpha)
- Cd177 (CD177 molecule)
- Cd36 (CD36 molecule)
- Cd36l1 (CD36 molecule like 1)
- Clec7a (C-type lectin domain containing 7A)
- Crp (C-reactive protein)
- Cxcl1 (C-X-C motif chemokine ligand 1)
- Cyba (cytochrome b-245 alpha chain)
- Dhfr (dihydrofolate reductase)
- Egfr (epidermal growth factor receptor)
- Elavl1 (ELAV like RNA binding protein 1)
- F2rl1 (F2R like trypsin receptor 1)
- Fbln5 (fibulin 5)
- Fpr2 (formyl peptide receptor 2)
- Gch1 (GTP cyclohydrolase 1)
- Gnai2 (G protein subunit alpha i2)
- Gnai3 (G protein subunit alpha i3)
- Gstp1 (glutathione S-transferase pi 1)
- Hvcn1 (hydrogen voltage-gated channel 1)
- Il18 (interleukin 18)
- Itgam (integrin subunit alpha M)
- Itgb2 (integrin subunit beta 2)
- LOC134486712 (platelet glycoprotein 4-like)
- Mapt (microtubule-associated protein tau)
- Nfe2l2 (NFE2 like bZIP transcription factor 2)
- Nox1 (NADPH oxidase 1)
- Olr1 (oxidized low density lipoprotein receptor 1)
- Pon3 (paraoxonase 3)
- Prkcd (protein kinase C, delta)
- Sod1
- Syk (spleen associated tyrosine kinase)
- Tgfb1 (transforming growth factor, beta 1)
- Tyrobp (transmembrane immune signaling adaptor Tyrobp)

GO term: regulation of superoxide metabolic process
Any process that modulates the rate, frequency, or extent of superoxide metabolism, the chemical reactions and pathways involving superoxide, the superoxide anion O2- (superoxide free radical), or any compound containing this species.
Identifier: GO:0090322
Synonyms: regulation of superoxide metabolism
Parent terms: is a regulation of reactive oxygen species metabolic process
Regulates: regulates superoxide metabolic process
Child terms with annotated genes: regulation of superoxide anion generation (30); regulation of removal of superoxide radicals (9)
